Organism: Homo sapiens
Source: Enrichr library Rummagene signatures
Set type: gene sets mined from supplementary tables of open-access papers
Resource: https://rummagene.com/

Labelled up (23):
PLBD1 SYNGR1 IP6K2 NOS1AP PTTG1IP CYP2J2 TMEM63B FUT1 EPHX2 AQP11 CBR1 PER3 COBL POR PDE9A ACOX2 FBP2 VWCE APOB RND2 DGAT2 PIGL MEP1A

Set: PMC8668154-NIHMS1759313-supplement-4.xlsx-FASTED H3K9bhbH4K12bhb TA up-Unnamed 1
Study: PMC8668154
